# hsa-miR-1273

Organism: Homo sapiens
Source: Harmonizome dataset TargetScan Predicted Nonconserved microRNA Targets
Set type: microRNA
Association: target gene-microRNA associations predicted using nonconserved miRNA seed sequences
Measurement: association by computational motif search

microRNA 1273a. microRNAs (miRNAs) are short (20-24 nt) non-coding RNAs that are involved in post-transcriptional regulation of gene expression in multicellular organisms by affecting both the stability and translation of mRNAs. miRNAs are transcribed by RNA polymerase II as part of capped and polyadenylated primary transcripts (pri-miRNAs) that can be either protein-coding or non-coding. The primary transcript is cleaved by the Drosha ribonuclease III enzyme to produce an approximately 70-nt stem-loop precursor miRNA (pre-miRNA), which is further cleaved by the cytoplasmic Dicer ribonuclease to generate the mature miRNA and antisense miRNA star (miRNA*) products. The mature miRNA is incorporated into a RNA-induced silencing complex (RISC), which recognizes target mRNAs through imperfect base pairing with the miRNA and most commonly results in translational inhibition or destabilization of the target mRNA. The RefSeq represents the predicted microRNA stem-loop. [provided by RefSeq, Sep 2009] (NCBI Entrez Gene Database, 100302165)

Genes (98):
APOL1 SHMT1 PITRM1 TMEM107 ING1 DHX57 DTD2 ARHGEF6 SFMBT2 CHMP3 RNF103-CHMP3 CD274 PMPCA GRHL1 KLHL38 BIRC5 FCRLA TRAFD1 ASPNAT COL11A1 UPK3BL1 RPL22L1 NIFK PAEP HEG1
AP5B1 LRRC47 TMEM63A DPH6 SELENOV COQ7 DCANP1 IKBKE LAT2 ANKRD33B BNIPL POLR2J3 SLC11A2 MCEMP1 P2RY11 PPAN-P2RY11 STARD3 ZNF862 ISLR2 HUS1 CERS1 NUDT12 S100A4 P4HB FAM114A1
ZNF395 STK24 TMEM215 POLR2J2 RNF215 FKBP9 MCRIP2 ABCC12 GJC1 PLXNA3 ZBTB7A SGCB UFM1 STX6 CLEC2D RABL2B RABL2A C14orf119 CLYBL ADGRE1 SLC35D1 GLB1L3 DYNLRB1 UVSSA BAIAP2L1
RAD54B GTF2IRD2 RANBP3 WNT4 FOXI2 TBCCD1 SLC25A32 GTF2IRD2B AP3D1 SHOX2 PDAP1 SCARB2 ZNF850 CDH17 MARK4 ZSWIM7 PSMD2 PPM1B MYEOV AFG3L2 TRIOBP SS18 SBSN

Link: http://www.targetscan.org/cgi-bin/targetscan/vert_70/targetscan.cgi?mirg=hsa-miR-1273
